Organism: Homo sapiens
Source: Probes & Drugs

Targets (9):
- ADRB1 (adrenoceptor beta 1): agonist
- ADRA2C (adrenoceptor alpha 2C): agonist
- ADRB3 (adrenoceptor beta 3): agonist
- ADRA2A (adrenoceptor alpha 2A): agonist
- ADRA1B (adrenoceptor alpha 1B): agonist
- ADRA1D (adrenoceptor alpha 1D): agonist
- ADRA1A (adrenoceptor alpha 1A): agonist
- ADRB2 (adrenoceptor beta 2): agonist
- ADRA2B (adrenoceptor alpha 2B): agonist

Compound: DL-Methylephedrine
